Organism: Homo sapiens
Source: Harmonizome dataset GAD Gene-Disease Associations
Set type: disease
Association: gene-disease associations curated from genetic association studies
Measurement: genetic association by data aggregation from genome-wide association and other genetic association studies

Genes (45):
- ABCB1 (ATP binding cassette subfamily B member 1)
- APEX1 (apurinic/apyrimidinic endodeoxyribonuclease 1)
- CBS (cystathionine beta-synthase)
- CXCL8 (C-X-C motif chemokine ligand 8)
- CYP2E1 (cytochrome P450 family 2 subfamily E member 1)
- ERCC1 (ERCC excision repair 1, endonuclease non-catalytic subunit)
- ERCC2 (ERCC excision repair 2, TFIIH core complex helicase subunit)
- FAS (Fas cell surface death receptor)
- FASLG (Fas ligand)
- GSTM1 (glutathione S-transferase mu 1)
- GSTP1 (glutathione S-transferase pi 1)
- GSTT1 (glutathione S-transferase theta 1)
- IL10 (interleukin 10)
- IL12A (interleukin 12A)
- IL12B (interleukin 12B)
- IL1A (interleukin 1 alpha)
- IL1B (interleukin 1 beta)
- IL1RN (interleukin 1 receptor antagonist)
- IL4 (interleukin 4)
- IL4R (interleukin 4 receptor)
- IL6 (interleukin 6)
- MGMT (O-6-methylguanine-DNA methyltransferase)
- MICA (MHC class I polypeptide-related sequence A)
- MTHFD1 (methylenetetrahydrofolate dehydrogenase, cyclohydrolase and formyltetrahydrofolate synthetase 1)
- MTHFR (methylenetetrahydrofolate reductase)
- MTR (5-methyltetrahydrofolate-homocysteine methyltransferase)
- MTRR (5-methyltetrahydrofolate-homocysteine methyltransferase reductase)
- NAT2 (N-acetyltransferase 2)
- NFKBIA (NFKB inhibitor alpha)
- OGG1 (8-oxoguanine DNA glycosylase)
- PPARG (peroxisome proliferator activated receptor gamma)
- PTGS2 (prostaglandin-endoperoxide synthase 2)
- RN5S1@
- SLC19A1 (solute carrier family 19 member 1)
- TCN2 (transcobalamin 2)
- TGFB1 (transforming growth factor beta 1)
- TLR4 (toll like receptor 4)
- TP53 (tumor protein p53)
- TYMS (thymidylate synthetase)
- UMPS (uridine monophosphate synthetase)
- XPA (XPA, DNA damage recognition and repair factor)
- XPC (XPC complex subunit, DNA damage recognition and repair factor)
- XRCC1 (X-ray repair cross complementing 1)
- XRCC3 (X-ray repair cross complementing 3)
- XRCC4 (X-ray repair cross complementing 4)

Gene set: adenocarcinoma; stomach neoplasms
disease cluster belonging to disease group cancer (Genetic Association Database)
